# CARBIDOPA ANHYDROUS

Organism: Homo sapiens
Source: DGIdb

Targets (9):
- ALDH1A1 (aldehyde dehydrogenase 1 family member A1): DTC
- DDC (dopa decarboxylase): inhibitor; ChEMBL, GuideToPharmacology, PharmGKB, TEND, TTD, TdgClinicalTrial
- EHMT2 (euchromatic histone lysine methyltransferase 2): DTC
- HPGD (15-hydroxyprostaglandin dehydrogenase): DTC
- HSD17B10 (hydroxysteroid 17-beta dehydrogenase 10): DTC
- KDM4A (lysine demethylase 4A): DTC
- KDM4E (lysine demethylase 4E): DTC
- MAPT (microtubule associated protein tau): DTC
- MTHFR (methylenetetrahydrofolate reductase): PharmGKB
